Attention Deficit and Disruptive Behavior Disorders
Xenopus tropicalis, Alliance of Genome Resources disease annotations

Includes two similar disorders: oppositional defiant disorder and CONDUCT DISORDERS. Symptoms occurring in children with these disorders include: defiance of authority figures, angry outbursts, and other antisocial behaviors.

Identifier: DOID:9009161
Synonyms: Disruptive Behavior Disorder
Parent terms: is a specific developmental disorder; is a Neurodevelopmental Disorders
Child terms with annotated genes: attention deficit hyperactivity disorder (63); conduct disorder (4); Epilepsy, X-linked, with or without impaired intellectual development and dysmorphic features (1)
Evidence codes: IEA electronic annotation

Associated genes (1):
- ar (androgen receptor): implicated via orthology, IEA based on AR (Hsa)

Further genes annotated to more specific terms (63):
- acp1 (acid phosphatase 1)
- adgre1.2 (adhesion G protein-coupled receptor E1 gene 2)
- adgre5 (adhesion G protein-coupled receptor E5)
- adgrl1 (adhesion G protein-coupled receptor L1)
- adgrl2 (adhesion G protein-coupled receptor L2)
- adgrl4 (adhesion G protein-coupled receptor L4)
- adra2a (adrenoceptor alpha 2A)
- app (amyloid beta precursor protein)
- atxn7 (ataxin 7)
- bace1 (beta-site APP-cleaving enzyme 1)
- baiap2 (BAI1-associated protein 2)
- bdnf (brain-derived neurotrophic factor)
- brinp1 (bone morphogenetic protein/retinoic acid inducible neural-specific 1)
- cdh2 (cadherin 2)
- cdk5r1 (cyclin-dependent kinase 5, regulatory subunit 1 (p35))
- chrnb2 (cholinergic receptor nicotinic beta 2 subunit)
- comt (catechol-O-methyltransferase)
- comt.2 (catechol-O-methyltransferase gene 2)
- cry1 (cryptochrome circadian regulator 1)
- csnk1d (casein kinase 1 delta)
- dbh (dopamine beta-hydroxylase (dopamine beta-monooxygenase))
- dcdc2 (doublecortin domain containing 2)
- dock3 (dedicator of cytokinesis 3)
- drd4 (dopamine receptor D4)
- drd5 (dopamine receptor D5)
- fbxo25 (F-box protein 25)
- fbxo32 (F-box protein 32)
- foxp2 (forkhead box P2)
- git1 (G protein-coupled receptor kinase interacting ArfGAP 1)
- gnb5 (guanine nucleotide binding protein (G protein), beta 5)
- grin2b (glutamate receptor, ionotropic, N-methyl D-aspartate 2B)
- grin3a (glutamate receptor, ionotropic, N-methyl-D-aspartate 3A)
- hmgcr (3-hydroxy-3-methylglutaryl-CoA reductase)
- htr1b (5-hydroxytryptamine (serotonin) receptor 1B, G protein-coupled)
- lgals3 (lectin, galactoside-binding, soluble, 3)
- LOC100135405 (uncharacterized LOC100135405)
- LOC100488751 (mid1-interacting protein 1-B)
- LOC101731041 (adhesion G protein-coupled receptor E2)
- mef2a (myocyte enhancer factor 2A)
- mef2c (MADS box transcription enhancer factor 2, polypeptide C (myocyte enhancer factor 2C))
- mef2d (myocyte enhancer factor 2D)
- mmp9.2 (matrix metallopeptidase 9 gene 2)
- mthfr (methylenetetrahydrofolate reductase (NAD(P)H))
- nf1 (neurofibromin 1)
- nr3c1 (nuclear receptor subfamily 3 group C member 1)
- ntrk2 (neurotrophic receptor tyrosine kinase 2)
- per1 (period circadian regulator 1)
- ptchd1 (patched domain containing 1)
- slc6a2 (solute carrier family 6 member 2)
- slc6a3 (solute carrier family 6 (neurotransmitter transporter), member 3)
- slc6a4 (solute carrier family 6 (neurotransmitter transporter), member 4)
- snap25 (synaptosome associated protein 25kDa)
- syn1 (synapsin I)
- tacr1 (tachykinin receptor 1)
- thrb (thyroid hormone receptor, beta)
- thrsp (thyroid hormone responsive)
- tph2 (tryptophan hydroxylase 2)
- trappc9 (trafficking protein particle complex subunit 9)
- ust (uronyl-2-sulfotransferase)
- vegfa (vascular endothelial growth factor A)
- vegfb (vascular endothelial growth factor B)
- vps4a (vacuolar protein sorting 4 homolog A)
- vps4b (vacuolar protein sorting 4 homolog B)
